pyrimidine-containing compound catabolic process
Homo sapiens, Harmonizome dataset GO Biological Process Annotations 2015

The chemical reactions and pathways resulting in the breakdown of a pyrimidine-containing compound, i.e. any compound that contains pyrimidine or a formal derivative thereof. (Gene Ontology, GO_0072529)

Link: http://amigo.geneontology.org/amigo/term/GO:0072529
Set type: biological process

Genes (34):
- NT5C1A (5'-nucleotidase, cytosolic IA)
- TET2 (tet methylcytosine dioxygenase 2)
- DPYD (dihydropyrimidine dehydrogenase)
- NT5C3A (5'-nucleotidase, cytosolic IIIA)
- TYMP (thymidine phosphorylase)
- DPYSL4 (dihydropyrimidinase like 4)
- UNG (uracil DNA glycosylase)
- NTHL1 (nth like DNA glycosylase 1)
- APOBEC2 (apolipoprotein B mRNA editing enzyme catalytic subunit 2)
- NT5M (5',3'-nucleotidase, mitochondrial)
- SMUG1 (single-strand-selective monofunctional uracil-DNA glycosylase 1)
- CRMP1 (collapsin response mediator protein 1)
- APOBEC3F (apolipoprotein B mRNA editing enzyme catalytic subunit 3F)
- MBD4 (methyl-CpG binding domain 4, DNA glycosylase)
- APOBEC3C (apolipoprotein B mRNA editing enzyme catalytic subunit 3C)
- APOBEC3H (apolipoprotein B mRNA editing enzyme catalytic subunit 3H)
- APOBEC1 (apolipoprotein B mRNA editing enzyme catalytic subunit 1)
- DPYS (dihydropyrimidinase)
- DPYSL2 (dihydropyrimidinase like 2)
- NT5C (5', 3'-nucleotidase, cytosolic)
- APOBEC3G (apolipoprotein B mRNA editing enzyme catalytic subunit 3G)
- DPYSL3 (dihydropyrimidinase like 3)
- ALDH6A1 (aldehyde dehydrogenase 6 family member A1)
- NT5E (5'-nucleotidase ecto)
- CDA (cytidine deaminase)
- AICDA (activation induced cytidine deaminase)
- DPYSL5 (dihydropyrimidinase like 5)
- DUT (deoxyuridine triphosphatase)
- TDG (thymine DNA glycosylase)
- UPP2 (uridine phosphorylase 2)
- UPP1 (uridine phosphorylase 1)
- UPB1 (beta-ureidopropionase 1)
- ENTPD4 (ectonucleoside triphosphate diphosphohydrolase 4)
- AGXT2 (alanine--glyoxylate aminotransferase 2)
